# spinocerebellar ataxia 11

Organism: Rattus norvegicus
Source: Alliance of Genome Resources disease annotations
Evidence codes: IEA electronic annotation

An autosomal dominant cerebellar ataxia that is characterized by ataxia, nystagmus, pyramidal abnormalities and peripheral neuropathy, has material basis in mutation in the TTBK2 gene.

Associated genes (1):
- Ttbk2 (tau tubulin kinase 2): implicated via orthology, IEA based on TTBK2 (Hsa)

Identifier: DOID:0050961
Synonyms: SCA11; spinocerebellar ataxia type 11; TTBK2-related condition
Parent terms: is a autosomal dominant cerebellar ataxia
